Organism: Homo sapiens
Source: Enrichr library Rare Diseases GeneRIF ARCHS4 Predictions
Set type: genes associated with a disease
Resource: https://www.ncbi.nlm.nih.gov/gene/about-generif

Genes (200):
ABI2, ADAM11, ADAM22, ADCY1, ADGRB2, ADGRL1, AGAP1, AKAP11, ANK2, AP2B1, APBA1, APBB1, APLP1, ARHGAP21, ARHGAP33, ARHGAP35, ARNT2, ARPP19, ASPNAT, ATN1, ATP1A3, ATP2B2, ATP6V0A1, ATP9A, B3GAT1,
B4GALNT4, BRSK1, BRSK2, BSN, CACNA1B, CACNG7, CADM3, CADM4, CALM3, CAMSAP1, CAMSAP2, CDC42BPB, CDK5R1, CELF3, CELSR2, CELSR3, CHN1, CKAP5, CLASP1, CLASP2, CLIP3, CLSTN3, CORO2B, CPLX2, CTNND2,
DCLK1, DCTN1, DIRAS1, DLG2, DLG4, DLGAP1, DNAJC6, DNM1, DOCK3, DPYSL3, DYNC1H1, DYNC1LI2, DYNLL2, EIF4G3, ENC1, ENO2, EPB41L1, FAIM2, FAM131B, FAM168A, FAM168B, GABBR1, GALNT17, GDI1, GNAO1,
GNB1, GPRC5B, GTF2I, GTF2IP4, HECTD4, HIPK2, HNRNPU, HPCAL4, HUWE1, INPP5F, ITSN1, KALRN, KCNA2, KCNC1, KCNJ9, KCNQ2, KIF1A, KIF1B, KIF3C, KIF5A, KIF5C, KLC1, KLC2, LMTK3, LONRF2,
MAP1A, MAP2, MAP4, MAPK8IP1, MAPK8IP2, MAPT, MEGF8, MGAT5B, MTCL2, MYH10, MYO5A, NAPB, NCAM1, NCDN, NCKAP1, NCS1, NDFIP1, NDRG4, NEO1, NFASC, NLGN2, NMNAT2, NPTXR, NRCAM, NRXN2,
NSD2, NSG2, NYAP1, OLFM1, PAFAH1B1, PANK3, PDZD4, PIANP, PJA2, PNMA2, PNMA8A, POGZ, PPFIA3, PPP2R2C, PPP3R1, PREPL, PRR36, PRRC2B, PTPRD, PTPRS, QKI, RAB3A, RAB6B, RBFOX2, RIMS3,
RIMS4, RP3-403A15.5, RP5-1187M17.10, SCAMP5, SCD5, SCRN1, SEPTIN3, SEZ6L2, SHC3, SLC12A5, SLC1A2, SLC22A17, SLC6A17, SLC8A2, SNAP25, SNAP91, SPAG9, SPTAN1, SPTBN2, SPTBN4, SRCIN1, SREBF2, STMN3, STOX2, STX1B,
STXBP1, SULT4A1, SV2A, SYN1, SYN2, SYNGAP1, SYP, SYT1, SYT11, TMEM151B, TMEM59L, TMOD2, TNKS, TNPO2, TUB, UNC13A, USP22, VANGL2, WASF1, WASF3, WDFY3, YLPM1, YWHAG, YWHAH, ZFYVE9

Gene set: Mental retardation X-linked dysmorphism
